Organism: Homo sapiens
Source: Harmonizome dataset PFOCR Pathway Figure Associations 2023
Set type: pathway

Genes (10):
IL13, PDC, AHR, CCL19, CCR7, CCR5, TH, CCR10, CCL21, CD4

Gene list: PMC3010226__F2
Cellular and molecular scheme for an adaptive immune axis leading to acute lung disease after viral infection (Pathway Figure Optical Character Recognition, )
Study: PMC3010226
Link: https://pfocr.wikipathways.org/figures/PMC3010226__F2.html
